microRNA set: iron ion transmembrane transporter activity (GO:0005381)
Species: Mus musculus
Database: miEAA, GO Annotations indirect mature

microRNAs (37):
mmu-miR-1187, mmu-miR-1193-5p, mmu-miR-122-5p, mmu-miR-124-3p, mmu-miR-132-3p, mmu-miR-15a-5p, mmu-miR-1839-5p, mmu-miR-1967, mmu-miR-212-3p, mmu-miR-298-5p, mmu-miR-3082-3p, mmu-miR-3097-3p, mmu-miR-329-3p, mmu-miR-362-3p, mmu-miR-362-5p, mmu-miR-379-5p, mmu-miR-466a-5p, mmu-miR-466d-5p, mmu-miR-466e-5p, mmu-miR-466f-3p, mmu-miR-466i-3p, mmu-miR-466i-5p, mmu-miR-466k, mmu-miR-466l-5p, mmu-miR-466m-3p,
mmu-miR-466n-3p, mmu-miR-466o-3p, mmu-miR-466p-5p, mmu-miR-466q, mmu-miR-467f, mmu-miR-500-3p, mmu-miR-501-3p, mmu-miR-582-5p, mmu-miR-669f-3p, mmu-miR-709, mmu-miR-717, mmu-miR-804
